# Endothelial cell, Skin, Epithelioid sarcoma-like hemangioendothelioma

Organism: Homo sapiens
Source: CellMarker 2.0
Tissue: Skin
Condition: Epithelioid sarcoma-like hemangioendothelioma

Marker genes (2):
- ERG (ETS transcription factor ERG): review (PMID 31685962)
- PECAM1 (platelet and endothelial cell adhesion molecule 1): reported as CD31; review (PMID 31685962)

Cell Ontology: CL:0000115
Papers: Cutaneous soft tissue tumors: diagnostically disorienting epithelioid tumors that are not epithelial, and other perplexing mesenchymal lesions. Modern pathology : an official journal of the United States and Canadian Academy 2019 (PMID 31685962)
